Gene list: SH3D19
Species: Homo sapiens
Database: Harmonizome dataset Pathway Commons Protein-Protein Interactions
Description: SH3 domain containing 19. This gene encodes a multiple SH3 domain-containing protein, which interacts with other proteins, such as EBP and members of ADAM family, via the SH3 domains. This protein may be involved in suppression of Ras-induced cellular transformation and Ras-mediated activation of ELK1 by EBP, and regulation of ADAM proteins in the signaling of EGFR-ligand shedding. Alternatively spliced transcript variants encoding different isoforms have been found for this gene. [provided by RefSeq, Aug 2011] (NCBI Entrez Gene Database, 152503)
Link: http://www.ncbi.nlm.nih.gov/gene/152503
Set type: interacting protein
Association: protein-protein associations from low-throughput or high-throughput protein-protein interaction data
Measurement: association by data aggregation

Genes (26):
- RACGAP1 (Rac GTPase activating protein 1)
- ELAVL1 (ELAV like RNA binding protein 1)
- SHCBP1 (SHC binding and spindle associated 1)
- GRB2 (growth factor receptor bound protein 2)
- ADAM10 (ADAM metallopeptidase domain 10)
- SH3KBP1 (SH3 domain containing kinase binding protein 1)
- ADAM12 (ADAM metallopeptidase domain 12)
- ADAM9 (ADAM metallopeptidase domain 9)
- ADAM17 (ADAM metallopeptidase domain 17)
- VAMP8 (vesicle associated membrane protein 8)
- SOS2 (SOS Ras/Rho guanine nucleotide exchange factor 2)
- SYNJ2 (synaptojanin 2)
- VAMP7 (vesicle associated membrane protein 7)
- SH3GL1 (SH3 domain containing GRB2 like 1, endophilin A2)
- CDC42 (cell division cycle 42)
- SH3GL3 (SH3 domain containing GRB2 like 3, endophilin A3)
- KCTD10 (potassium channel tetramerization domain containing 10)
- SH3YL1 (SH3 and SYLF domain containing 1)
- CD2AP (CD2 associated protein)
- ADAM15 (ADAM metallopeptidase domain 15)
- CLTC (clathrin heavy chain)
- KIF23 (kinesin family member 23)
- CAPZA2 (capping actin protein of muscle Z-line subunit alpha 2)
- CLINT1 (clathrin interactor 1)
- RTKN2 (rhotekin 2)
- VAMP2 (vesicle associated membrane protein 2)
